Organism: Homo sapiens
Source: Enrichr library Rummagene signatures
Set type: gene sets mined from supplementary tables of open-access papers
Resource: https://rummagene.com/

Labelled up (133):
XBP1, LAPTM4A, MAP3K1, LAMP1, ZNF394, THBS3, AP1S1, CD276, OAZ2, CRISPLD1, ADAMTS13, CACNB3, RPL14, CCN2, YIF1A, CD47, GABBR1, RPL15, RGS20, NAGPA, PDIA5, PGM1, LIPA, HSPG2, IFI30,
COX7A2L, SPARC, DCTN2, COL3A1, WFS1, PSMA5, PLXDC2, VIP, ATP6V0E1, TCF4, CTSA, PLXNB1, GGT7, PDHB, CALM3, AP2A1, ACTR1A, LTBP4, PSEN2, FBXO32, CCND2, BACE1, BCL2L11, ADM, SEMA4G,
PAOX, ATP2A3, PDK4, ADAMTS10, B3GNT9, COL1A2, TIMM17A, TP53, UCP2, MGAT4B, CRELD1, INTS6L, ELMO1, ADORA2A, CSF1, NID1, NINL, GAB1, CTSO, TIMP2, F3, RAD9A, GAA, DNAL4, PSMB8,
ADAM19, SEMA6A, SDC3, MFAP2, P4HA2, VPS37D, EGLN2, UBE2J1, TIMM8B, PLA2G15, FUCA1, WARS1, PIK3IP1, ETS1, NAGK, PTGIS, HAPLN3, BMP1, CD34, GDF11, LHPP, SSR3, MMP11, P3H3, HBEGF,
COL6A2, CDK6, RBX1, IDH2, PPP2R1A, CSNK1G2, SEMA7A, PDGFB, VKORC1, MEGF8, AP3S1, EXTL3, ADAMTS7, EIF5B, SLC9A1, CTHRC1, MMP2, MMP14, SORT1, ANGPTL2, MEGF6, CTSF, CRTAP, SMAD1, DNAJB11,
SERPINH1, SUMF1, BRF2, FBN1, PSMB9, PPP1R13B, HSPA5, OAZ3

Gene list: PMC7299339-elife-48095-fig9-data1.xlsx-Sheet1-Figure 9-Source Data 1 Genes Constituting The UP-regulated Gene Module And The Enrichment Core In CRC
Study: PMC7299339
